positive regulation of t-SNARE clustering
Homo sapiens, Gene Ontology annotations

Any process that activates or increases the frequency, rate or extent of t-SNARE clustering.

Identifier: GO:1904034
Synonyms: up regulation of t-SNARE clustering; up-regulation of t-SNARE clustering; upregulation of t-SNARE clustering
Parent terms: is a regulation of t-SNARE clustering; is a positive regulation of protein localization to membrane
Regulates: positively regulates t-SNARE clustering
Aspect: biological process
Evidence codes: IEA electronic annotation

Genes annotated directly (1):
- NLGN2 (neuroligin 2): involved in, IEA
